Set: FAM18B2
Species: Homo sapiens
Database: Enrichr library BioPlex 2017
Set type: proteins that physically interact with the named protein or belong to its complex
Resource: http://bioplex.hms.harvard.edu/

Genes (12):
BZW2, EDEM2, FUCA2, HTR2C, IL13RA2, RANBP6, SLC15A1, SLC5A8, SLC7A1, SPPL2B, TSPAN5, VSIG4
